Pathway: Reuptake of GABA
Species: Rattus norvegicus
Database: Reactome, Enrichment Map gene sets
Identifier: R-RNO-888593.1
Note: members projected from human orthologs

Genes (4):
Slc6a11, Slc6a12, Slc6a13, Slc6a1
